Organism: Saccharomyces cerevisiae S288C
Source: Gene Ontology annotations
Aspect: molecular function
Evidence codes: IBA biological aspect of ancestor; IDA direct assay; IEA electronic annotation; RCA reviewed computational analysis

Genes annotated directly (1):
- FOL1 (trifunctional dihydropteroate synthetase/dihydrohydroxymethylpterin pyrophosphokinase/dihydroneopterin aldolase FOL1): enables, IDA PMID:15169867; IEA; IBA; RCA (part of chorismate metabolic process; occurs in cytosol; has input ATP(4-); has input 2-amino-6-(hydroxymethyl)-7,8-dihydropteridin-4-one; has output hydron); 2 more

GO term: 2-amino-4-hydroxy-6-hydroxymethyldihydropteridine diphosphokinase activity
Catalysis of the reaction: 2-amino-4-hydroxy-6-hydroxymethyl-7,8-dihydropteridine + ATP = (2-amino-4-hydroxy-7,8-dihydropteridin-6-yl)methyl diphosphate + AMP + 2 H+.
Identifier: GO:0003848
Synonyms: 2-amino-4-hydroxy-6-hydroxymethyldihydropteridine pyrophosphokinase activity
Parent terms: is a diphosphotransferase activity
